Organism: Homo sapiens
Source: miEAA, GO Annotations indirect mature

microRNAs (299):
hsa-let-7a-5p, hsa-let-7b-5p, hsa-let-7c-5p, hsa-let-7d-5p, hsa-let-7e-5p, hsa-let-7f-5p, hsa-let-7g-5p, hsa-let-7i-5p, hsa-miR-100-3p, hsa-miR-101-3p, hsa-miR-10a-5p, hsa-miR-10b-3p, hsa-miR-1179, hsa-miR-122-5p, hsa-miR-1228-3p, hsa-miR-1231, hsa-miR-124-3p, hsa-miR-1252-3p, hsa-miR-126-3p, hsa-miR-126-5p, hsa-miR-1263, hsa-miR-1268a, hsa-miR-127-3p, hsa-miR-1275, hsa-miR-129-5p,
hsa-miR-1299, hsa-miR-130b-5p, hsa-miR-1324, hsa-miR-1343-3p, hsa-miR-138-1-3p, hsa-miR-142-5p, hsa-miR-146a-3p, hsa-miR-148a-3p, hsa-miR-148b-3p, hsa-miR-150-3p, hsa-miR-152-3p, hsa-miR-152-5p, hsa-miR-155-5p, hsa-miR-15a-5p, hsa-miR-15b-5p, hsa-miR-16-1-3p, hsa-miR-16-5p, hsa-miR-181a-5p, hsa-miR-182-5p, hsa-miR-183-5p, hsa-miR-186-5p, hsa-miR-187-3p, hsa-miR-188-5p, hsa-miR-18a-5p, hsa-miR-18b-5p,
hsa-miR-190a-3p, hsa-miR-190a-5p, hsa-miR-190b-5p, hsa-miR-195-5p, hsa-miR-197-3p, hsa-miR-1976, hsa-miR-19a-3p, hsa-miR-19b-3p, hsa-miR-204-5p, hsa-miR-205-5p, hsa-miR-208a-3p, hsa-miR-208b-3p, hsa-miR-21-5p, hsa-miR-210-3p, hsa-miR-211-5p, hsa-miR-2113, hsa-miR-217-5p, hsa-miR-218-5p, hsa-miR-221-3p, hsa-miR-222-3p, hsa-miR-223-3p, hsa-miR-2355-5p, hsa-miR-23a-3p, hsa-miR-23a-5p, hsa-miR-23b-5p,
hsa-miR-24-3p, hsa-miR-26a-5p, hsa-miR-296-5p, hsa-miR-29a-3p, hsa-miR-29a-5p, hsa-miR-29b-1-5p, hsa-miR-29b-2-5p, hsa-miR-29b-3p, hsa-miR-301a-5p, hsa-miR-301b-5p, hsa-miR-302a-5p, hsa-miR-30a-5p, hsa-miR-30b-5p, hsa-miR-30c-5p, hsa-miR-30d-5p, hsa-miR-30e-5p, hsa-miR-31-5p, hsa-miR-3120-3p, hsa-miR-3121-3p, hsa-miR-3122, hsa-miR-3124-3p, hsa-miR-3163, hsa-miR-3184-5p, hsa-miR-3191-5p, hsa-miR-32-5p,
hsa-miR-3201, hsa-miR-3202, hsa-miR-329-3p, hsa-miR-331-3p, hsa-miR-335-3p, hsa-miR-335-5p, hsa-miR-339-5p, hsa-miR-340-5p, hsa-miR-346, hsa-miR-361-5p, hsa-miR-362-3p, hsa-miR-3622a-3p, hsa-miR-3622b-3p, hsa-miR-3646, hsa-miR-3662, hsa-miR-3667-3p, hsa-miR-3685, hsa-miR-3689d, hsa-miR-377-3p, hsa-miR-379-3p, hsa-miR-380-3p, hsa-miR-384, hsa-miR-3913-5p, hsa-miR-3920, hsa-miR-3921,
hsa-miR-3925-5p, hsa-miR-3927-5p, hsa-miR-3928-5p, hsa-miR-3929, hsa-miR-3941, hsa-miR-410-3p, hsa-miR-411-3p, hsa-miR-421, hsa-miR-423-5p, hsa-miR-424-5p, hsa-miR-4266, hsa-miR-4275, hsa-miR-4279, hsa-miR-4289, hsa-miR-4312, hsa-miR-4328, hsa-miR-4421, hsa-miR-4446-5p, hsa-miR-4447, hsa-miR-4458, hsa-miR-4463, hsa-miR-4472, hsa-miR-4478, hsa-miR-4490, hsa-miR-4494,
hsa-miR-4495, hsa-miR-4500, hsa-miR-450a-1-3p, hsa-miR-450a-5p, hsa-miR-4525, hsa-miR-4533, hsa-miR-454-5p, hsa-miR-4651, hsa-miR-4653-5p, hsa-miR-4665-5p, hsa-miR-4668-5p, hsa-miR-4670-3p, hsa-miR-4695-5p, hsa-miR-4698, hsa-miR-4709-3p, hsa-miR-4709-5p, hsa-miR-4714-3p, hsa-miR-4722-3p, hsa-miR-4724-3p, hsa-miR-4735-3p, hsa-miR-4753-3p, hsa-miR-4755-5p, hsa-miR-4779, hsa-miR-4780, hsa-miR-4786-3p,
hsa-miR-4789-3p, hsa-miR-4789-5p, hsa-miR-4791, hsa-miR-4795-3p, hsa-miR-4795-5p, hsa-miR-485-5p, hsa-miR-497-5p, hsa-miR-498-5p, hsa-miR-5010-5p, hsa-miR-5011-5p, hsa-miR-503-3p, hsa-miR-5087, hsa-miR-5088-3p, hsa-miR-5089-5p, hsa-miR-518a-5p, hsa-miR-5193, hsa-miR-5196-3p, hsa-miR-520a-5p, hsa-miR-520b-3p, hsa-miR-520e-3p, hsa-miR-525-5p, hsa-miR-527, hsa-miR-541-3p, hsa-miR-544a, hsa-miR-545-3p,
hsa-miR-548av-3p, hsa-miR-548b-3p, hsa-miR-548c-3p, hsa-miR-555, hsa-miR-5571-3p, hsa-miR-5590-3p, hsa-miR-5699-3p, hsa-miR-570-3p, hsa-miR-5702, hsa-miR-571, hsa-miR-590-5p, hsa-miR-592, hsa-miR-603, hsa-miR-6069, hsa-miR-6072, hsa-miR-6079, hsa-miR-608, hsa-miR-6081, hsa-miR-6128, hsa-miR-6134, hsa-miR-615-3p, hsa-miR-619-5p, hsa-miR-621, hsa-miR-623, hsa-miR-625-5p,
hsa-miR-628-5p, hsa-miR-642b-5p, hsa-miR-6506-5p, hsa-miR-6513-5p, hsa-miR-6515-5p, hsa-miR-652-3p, hsa-miR-654-5p, hsa-miR-658, hsa-miR-660-3p, hsa-miR-665, hsa-miR-670-3p, hsa-miR-671-5p, hsa-miR-6724-5p, hsa-miR-6727-3p, hsa-miR-6734-3p, hsa-miR-6747-3p, hsa-miR-6748-3p, hsa-miR-6751-5p, hsa-miR-6752-5p, hsa-miR-6756-5p, hsa-miR-6758-5p, hsa-miR-6766-5p, hsa-miR-6773-5p, hsa-miR-6776-5p, hsa-miR-6780b-3p,
hsa-miR-6783-3p, hsa-miR-6796-3p, hsa-miR-6798-5p, hsa-miR-6803-5p, hsa-miR-6805-5p, hsa-miR-6806-3p, hsa-miR-6817-3p, hsa-miR-6818-3p, hsa-miR-6825-5p, hsa-miR-6828-5p, hsa-miR-6832-3p, hsa-miR-6835-5p, hsa-miR-6838-5p, hsa-miR-6842-5p, hsa-miR-6851-5p, hsa-miR-6856-5p, hsa-miR-6861-5p, hsa-miR-6866-3p, hsa-miR-6873-3p, hsa-miR-6881-5p, hsa-miR-6882-5p, hsa-miR-6883-3p, hsa-miR-6884-5p, hsa-miR-6891-3p, hsa-miR-7106-5p,
hsa-miR-7110-3p, hsa-miR-7110-5p, hsa-miR-7151-5p, hsa-miR-744-5p, hsa-miR-759, hsa-miR-765, hsa-miR-766-3p, hsa-miR-7846-3p, hsa-miR-7975, hsa-miR-8060, hsa-miR-8485, hsa-miR-874-5p, hsa-miR-875-3p, hsa-miR-887-5p, hsa-miR-888-5p, hsa-miR-9-5p, hsa-miR-922, hsa-miR-92a-2-5p, hsa-miR-92a-3p, hsa-miR-92b-3p, hsa-miR-93-5p, hsa-miR-937-5p, hsa-miR-96-5p, hsa-miR-98-5p

microRNA set: positive regulation of regulatory T cell differentiation (GO:0045591)
